# episodic kinesigenic dyskinesia 1

Organism: Mus musculus
Source: Alliance of Genome Resources disease annotations
Evidence codes: IEA electronic annotation; TAS traceable author statement

A dystonia characterized by recurrent brief involuntary hyperkinesias triggered by sudden movements that has material basis in autosomal dominant inheritance of heterozygous mutation in the proline-rich transmembrane protein 2 gene (PRRT2) on chromosome 16p11.

Associated genes (1):
- Prrt2 (proline-rich transmembrane protein 2): implicated, TAS (Prrt2<tm1d(KOMP)Wtsi>) PMID:32891704 | implicated via orthology, IEA based on PRRT2 (Hsa)

Identifier: DOID:0090053
Synonyms: dystonia 10; DYT10; EKD1; Familial Paroxysmal Dystonia; Familial Paroxysmal Kinesigenic Dyskinesia; Paroxysmal kinesigenic choreoathetosis
Parent terms: is a autosomal dominant disease; is a Episodic Kinesigenic Dyskinesia
